# calcium-dependent cysteine-type endopeptidase activity (GO:0004198)

Organism: Caenorhabditis elegans
Source: WormEnrichr library Coexpression Predicted GO Molecular Function 2018
Set type: genes predicted for the term from their co-expression with genes already linked to it

Genes (191):
abt-1, abt-2, abt-5, acdh-8, acl-13, alh-11, anp-1, ant-1.3, ant-1.4, azin-1, B0207.7, B0218.5, B0524.2, ben-1, best-11, best-12, best-25, best-26, best-6, C05C12.1, C06A8.6, C08F8.6, C09B9.85, C09D4.3, C10G11.8,
C14A4.13, C14C10.1, C18H7.4, C25A8.5, C27A7.5, C27D6.11, C27D8.1, C28A5.6, C33F10.12, C34B2.3, C35E7.10, C49C8.1, C50F4.10, C50H2.7, C52E4.7, C55B7.10, C55C3.4, C55C3.8, C56A3.8, catp-4, cbs-2, cdc-25.4, cest-26, cnt-1, cpb-2,
cpna-1, cul-3, cysl-4, D2024.1, D2045.5, dhhc-12, elo-8, F10G7.10, F21F3.2, F22B3.8, F23C8.7, F23C8.8, F25F2.1, F26A1.3, F26A1.4, F26E4.5, F32B4.2, F33D11.7, F35C11.3, F36H12.9, F37A4.5, F38E1.3, F41G3.5, F53C3.1, F57B9.8,
F59A3.8, F59A6.4, fer-1, fog-3, frk-1, glna-1, gskl-2, H05L14.1, hecw-1, htas-1, K06H7.8, K07A3.3, K09B11.5, K09E4.1, K11C4.1, kcc-2, kin-21, kin-24, kin-26, kin-5, klp-17, klp-4, kmo-2, M05D6.1, M7.7,
marc-2, mctp-1, men-1, mib-1, msi-1, nep-2, nhx-8, nkb-2, nte-2, obr-1, obr-2, paf-1, pck-3, pde-4, R05H5.4, R08F11.1, R10D12.10, R11E3.1, R13H9.6, rnh-1.1, scrm-5, scrm-6, scrm-7, scrm-8, sec-23,
spe-10, spe-21, spe-4, spe-41, spe-55, spe-6, spe-8, spl-3, ssp-19, sulp-6, T05A7.6, T05C12.1, T05F1.8, T06C10.3, T09B4.7, T11F8.4, T15B12.2, T19D12.5, T21G5.1, T25B9.4, T25B9.5, tag-191, tag-314, tag-344, tbc-14,
tbc-17, ttbk-2.1, ttbk-2.2, ttbk-8.1, ttbk-8.2, ubc-26, ubc-8, uggt-2, vglu-2, W01B6.5, W02B12.12, W03G9.5, W06F12.3, wht-4, wht-5, wht-6, wht-8, Y106G6D.4, Y106G6E.1, Y116A8C.24, Y38H8A.4, Y39G8C.2, Y43C5B.2, Y44A6D.5, Y47G6A.13,
Y52D5A.2, Y69E1A.3, Y69F12A.1, Y70G10A.3, Y73B6A.1, Y92H12A.2, ZC581.2, ZC581.7, ZK354.2, ZK354.6, ZK507.1, ZK507.3, ZK622.1, ZK666.8, ZK945.8, ZK970.8
